Transcription factor: CEBPB (CCAAT enhancer binding protein beta)
Species: Homo sapiens
Database: ChEA3 tissue library, fibroblast
Content: genes co-expressed with the factor in samples of this tissue

Co-expressed genes (300):
C11orf96, TYMP, CEBPD, JUNB, JUND, HLA-E, CIMAP1B, AEBP1, SBNO2, JUN, SERPING1, RAB3IL1, RASD1, ANGPTL2, C1R, GEM, PNRC1, GAS1, TNIP1, SOCS3, CSRNP1, STUM, PFKFB3, FMOD, PML,
HLA-F, EPSTI1, IER5L, CYP7B1, CXCL2, PARP10, SH3PXD2B, FNDC1, FAM20C, ZFP36, ZNF358, OLFML2B, NDRG1, PDGFRB, ZFHX3, ARID5A, EGFL6, KDM6B, SPSB1, GRINA, APOL1, WDR81, CHST15, METRNL, EMILIN1,
IL1R1, GJD3, RELB, ZNF865, TSPAN7, ATF3, REPS2, TNRC18, TRIM8, PIM3, MXRA5, SRC, COL6A2, TWIST2, UBD, CSF1, TNFAIP3, SDK1, HOXC12, PLEKHM2, NUCB1, ZNFX1, NFATC1, MAPKAPK2, CCL3,
OSBPL5, LY6E, FBRS, XXBAC-BPG246D15.9, GUCY1A1, HSPA1A, CLCN7, UBXN6, ZBTB7A, ZSWIM4, ELL, TGFB3, EVA1B, SYDE1, TNFSF10, WIPF1, NOP53, ADAMTS2, NFKBIA, ITPRIP, HIC1, H1-10, NR4A1, NFKB2, OGFR,
ABHD17A, USF2, ZC3H12A, CTDSP2, HELZ2, ICAM1, PPP1R9B, CLIP2, TOM1, TAP1, VASN, CXCL3, APOL6, THBS2, BCAR1, MFSD12, IER3, UNC93B1, LAMP1, GSG1L, OR2I1, MAP2K2, XIRP1, CDC42EP5, CHMP4B,
FBLN2, SPON1, H6PD, C8orf82, TWIST1, DAPK3, SSBP4, RARA, PALM2AKAP2, FOSL2, TRIM47, BCL3, BAHCC1, CYS1, TSC22D4, PLEKHA4, MMP2, SDF4, TAMALIN, CD74, NFKB1, CXCL11, RAB11FIP3, ABL1, MLLT1,
IRF7, TGFB1, EVC, C1S, SNX9, PPP1R15A, SLC2A4RG, SLC15A3, GPR68, EGR3, LGALS9, C1QTNF5, SERPINF1, IRS2, ANTXR1, IRF8, CNOT12, MMP13, ARRDC2, LRP10, CENPB, ADGRA2, IQSEC1, CSNK1G2, GHDC,
RBCK1, MYPOP, FMO1, RAB11B, ERF, COL10A1, FOSB, CD81, TNFRSF14, COL6A1, CTDSP1, CMPK2, DAB2IP, PTPRE, HLA-A, COL16A1, CTSF, APOL3, SECTM1, SLC66A2, PPDPF, VEGFA, OAF, SLAMF8, VEGFB,
IRF1, NAGLU, TSKU, ARHGEF25, PHC2, PTK7, STAT3, MGAT1, FBXW5, TLE5, PRRX1, ZFAND3, NR4A3, MX2, CCN4, MMP14, GPR84, COL3A1, STX5, ZFPM1, SLC38A10, GSDMD, SFRP2, SELP, HOMER3,
EBF4, KCTD11, MIB2, MRC2, DLL1, PDPN, CREG1, HLA-DRA, MEIS3, ELK1, IGKV1-33, IFIH1, CTSZ, IL4I1, RAI1, TNFRSF1A, GBP2, MAFB, FAM20A, ST3GAL4, MBD2, RARRES2, PRRX2, PLXNC1, MAP7D1,
TMEM259, NOD2, C3, BST2, RXRA, FYN, CUEDC1, C1RL, ZNF787, TPCN1, LOXL1, TNFSF12, NTN1, NFATC2, ARL8A, TAP2, BCL6, SOD3, HAS1, HSPA6, CXCL13, PNMA8B, CTSO, ARAP1, SKI,
PPP1R18, SCAF1, NCK2, YBX3, PER1, MMP11, AHR, ISG15, TEX101, UBALD1, CXCL10, HLA-C, BRI3, LTBP3, GGT5, RNF144A, CTDP1, PDZRN3, CFB, MAN2B1, BARX1, TMEM250, MEX3D, LZTS2, BGN
